Organism: Homo sapiens
Source: Enrichr library DisGeNET
Set type: genes associated with a disease
Resource: https://www.disgenet.org

Genes (18):
BMS1 EDA EDAR EDARADD EFNB1 GJB6 IKBKG ITGB4 MADCAM1 NFKBIA NR4A3 ORAI1 STIM1 TAB2 TNF TP63 TRAF6 WNT10A

Gene set: Anhydrotic Ectodermal Dysplasias
